# erythema nodosum

Organism: Homo sapiens
Source: Rat Genome Database disease ontology annotations
Evidence codes: IAGP association of genotype and phenotype; IEP expression pattern

A panniculitis that is characterized by sudden onset of painful, erythematous, subcutaneous nodules mainly localized to the pretibial areas. Lesions are usually bilateral and symmetrical, ranging from 1 to 5 cm in diameter.

Genes annotated directly (8):
- C3 (complement C3): IEP PMID:2783924
- CFB (complement factor B): IEP PMID:2783924
- GSTM1 (glutathione S-transferase mu 1): susceptibility, IAGP PMID:22766250
- HLA-B (major histocompatibility complex, class I, B): IAGP PMID:12198697
- LTA (lymphotoxin alpha): IAGP PMID:19225544
- TNF (tumor necrosis factor): susceptibility, IAGP PMID:12198697
- TNFRSF13B (TNF receptor superfamily member 13B): IAGP from ClinVar PMID:1600708
- VDR (vitamin D receptor): susceptibility, IAGP PMID:24880677

Further genes annotated to more specific terms (1):
- PSMB8 (proteasome 20S subunit beta 8)

Identifier: DOID:0080750
Parent terms: is a panniculitis; is a Drug Eruptions; is a Erythema
Child terms with annotated genes: Nakajo Syndrome (1)
